Set: Oligoarticular juvenile idiopathic arthritis ORPHA:85410
Species: Homo sapiens
Database: Enrichr library Orphanet Augmented 2021
Set type: genes associated with a disease
Resource: http://www.orphadata.org/

Genes (107):
ACAP1, ANKRD55, ARHGAP15, ARHGAP25, ARHGAP30, ARHGAP9, BIN2, C16orf54, CCL5, CCR7, CD2, CD226, CD244, CD247, CD28, CD3D, CD3E, CD3G, CD40LG, CD48, CD5, CD52, CD53, CD6, CD69,
CD96, CEACAM21, CLEC2D, CST7, CTSW, CXCR3, CXorf65, CYTH4, CYTIP, DOK2, EVI2B, GBP5, GIMAP5, GIMAP7, GMFG, GNLY, GPR171, GPR174, GPR183, GPR65, GRAP2, GVINP1, GZMA, GZMB, GZMH,
GZMK, ICOS, IKZF1, IL10RA, IL12RB1, IL16, IL18RAP, IL2RA, IL2RB, IL2RG, ITGAL, ITK, JAML, KLRB1, LAX1, LCP2, LTB, LY9, MYO1G, NCR3, NKG7, NLRC3, P2RY10, PATL2, PRF1,
PSTPIP1, PTPN2, PTPN22, PTPN7, PTPRC, PYHIN1, RASAL3, RHOH, S1PR4, SAMSN1, SASH3, SCML4, SELL, SH2D1A, SIRPG, SLA2, SLAMF1, SLAMF6, SNX20, SP140, STAT4, TAGAP, TBX21, THEMIS, TIGIT,
TNFSF8, TRAC, TRAF3IP3, TRAT1, TRBC1, UBASH3A, ZAP70
